# AT2G20400 binding targets

Organism: Arabidopsis thaliana
Source: Plant Cistrome DAP-seq (O'Malley et al. 2016)
Assay: DAP-seq on PCR-amplified, unmethylated leaf genomic DNA
Peaks: 6113
Target rule: peak summit from 1,000 bp upstream to 200 bp downstream of the gene start

Genes with a peak near their start (1835):
AAE15, AAP8, AAT, ABCA4, ABCB4, ABCC1, ABCC15, ABCC3, ABCC4, ABCC5, ABCG20, ABCI13, ACBP3, ACD1-LIKE, ACHT3, ACLA-3, ACR10, ACR4, ADF3, ADS1, AGL101, AGL105, AGL42, AGO9, AGP41,
AGT2, AHA10, AHP1, AIG2L, ALA2, ALA3, ALDH11A3, ALE1, ALN, ANNAT1, APC2, APG10, APL1, APM1, APR1, APS2, ARF17, ARF4, ARF6, ARFA1F, ARL, ARO2, ARO3, ARP8, ASN3,
ASPGB1, AT1G01400, AT1G01910, AT1G02030, AT1G02540, AT1G02550, AT1G03020, AT1G03022, AT1G03250, AT1G04090, AT1G04300, AT1G04420, AT1G06070, AT1G06830, AT1G07690, AT1G07760, AT1G07940, AT1G08005, AT1G08040, AT1G08165, AT1G08180, AT1G08310, AT1G08580, AT1G09280, AT1G09520,
AT1G09640, AT1G10000, AT1G10020, AT1G10400, AT1G10588, AT1G10660, AT1G11040, AT1G11050, AT1G11480, AT1G11710, AT1G12030, AT1G12290, AT1G12300, AT1G12423, AT1G12938, AT1G12960, AT1G13190, AT1G13750, AT1G13810, AT1G13880, AT1G14250, AT1G14490, AT1G14500, AT1G14710, AT1G14930,
AT1G15030, AT1G15045, AT1G15120, AT1G16020, AT1G16445, AT1G16760, AT1G17150, AT1G17500, AT1G17540, AT1G17545, AT1G17640, AT1G17790, AT1G18160, AT1G18550, AT1G19000, AT1G19200, AT1G19260, AT1G19373, AT1G19376, AT1G19460, AT1G19660, AT1G20540, AT1G20570, AT1G20735, AT1G20800,
AT1G21380, AT1G21529, AT1G21830, AT1G22100, AT1G22230, AT1G22403, AT1G22600, AT1G22610, AT1G22850, AT1G22860, AT1G23110, AT1G23120, AT1G23140, AT1G23160, AT1G23170, AT1G23610, AT1G23640, AT1G23650, AT1G23670, AT1G23690, AT1G24267, AT1G24300, AT1G24320, AT1G24388, AT1G25230,
AT1G25550, AT1G26090, AT1G26200, AT1G26350, AT1G26400, AT1G26580, AT1G26762, AT1G26771, AT1G26773, AT1G27860, AT1G28135, AT1G28180, AT1G28500, AT1G28530, AT1G28640, AT1G29070, AT1G29530, AT1G29540, AT1G29620, AT1G30016, AT1G30290, AT1G30300, AT1G30550, AT1G30880, AT1G31220,
AT1G31440, AT1G31490, AT1G32360, AT1G32780, AT1G32810, AT1G32928, AT1G33055, AT1G33080, AT1G33110, AT1G33415, AT1G33607, AT1G33780, AT1G33850, AT1G34041, AT1G34060, AT1G34070, AT1G34200, AT1G34480, AT1G34640, AT1G35780, AT1G36095, AT1G37113, AT1G42190, AT1G43630, AT1G45160,
AT1G45238, AT1G45240, AT1G45545, AT1G47330, AT1G47350, AT1G48570, AT1G49470, AT1G50100, AT1G50110, AT1G51430, AT1G51610, AT1G52315, AT1G52460, AT1G52470, AT1G52540, AT1G53040, AT1G53163, AT1G53410, AT1G53610, AT1G53620, AT1G54217, AT1G54575, AT1G54650, AT1G54840, AT1G54880,
AT1G54950, AT1G55160, AT1G55700, AT1G55770, AT1G55928, AT1G56380, AT1G57570, AT1G57670, AT1G57700, AT1G57720, AT1G57906, AT1G58007, AT1G58235, AT1G58280, AT1G59780, AT1G60320, AT1G60340, AT1G60370, AT1G60783, AT1G60820, AT1G60830, AT1G61410, AT1G61415, AT1G61770, AT1G61850,
AT1G62210, AT1G62350, AT1G62421, AT1G63230, AT1G63250, AT1G63350, AT1G63750, AT1G64295, AT1G64470, AT1G64590, AT1G64610, AT1G64820, AT1G65342, AT1G65483, AT1G65484, AT1G65510, AT1G65720, AT1G65830, AT1G66110, AT1G66130, AT1G66553, AT1G66900, AT1G67020, AT1G67150, AT1G67460,
AT1G67470, AT1G67600, AT1G67855, AT1G67910, AT1G67920, AT1G68260, AT1G68400, AT1G68670, AT1G68680, AT1G69330, AT1G69340, AT1G69510, AT1G70030, AT1G70640, AT1G70780, AT1G70782, AT1G70900, AT1G70944, AT1G71360, AT1G71500, AT1G71520, AT1G71695, AT1G71850, AT1G72510, AT1G72550,
AT1G72620, AT1G72640, AT1G72660, AT1G72890, AT1G73325, AT1G74205, AT1G74250, AT1G74330, AT1G74453, AT1G74456, AT1G74510, AT1G74929, AT1G74940, AT1G75200, AT1G75210, AT1G75360, AT1G75640, AT1G75650, AT1G76280, AT1G77190, AT1G77620, AT1G78140, AT1G78150, AT1G78830, AT1G79060,
AT1G79190, AT1G79480, AT1G80930, AT1G80940, AT2G01023, AT2G01060, AT2G01080, AT2G01160, AT2G01600, AT2G01610, AT2G02148, AT2G02590, AT2G03010, AT2G03430, AT2G03505, AT2G04305, AT2G04650, AT2G04690, AT2G05600, AT2G05760, AT2G05812, AT2G06095, AT2G07362, AT2G08986, AT2G09795,
AT2G11852, AT2G11891, AT2G13273, AT2G14660, AT2G14810, AT2G14860, AT2G14878, AT2G15360, AT2G15560, AT2G15590, AT2G16595, AT2G17060, AT2G17140, AT2G17190, AT2G17660, AT2G18240, AT2G18370, AT2G18590, AT2G18670, AT2G18917, AT2G19080, AT2G20010, AT2G20150, AT2G20590, AT2G20595,
AT2G20597, AT2G20670, AT2G21930, AT2G22030, AT2G22088, AT2G22620, AT2G23060, AT2G23142, AT2G23171, AT2G23690, AT2G23790, AT2G23950, AT2G24250, AT2G24320, AT2G24370, AT2G24380, AT2G24390, AT2G24580, AT2G24600, AT2G24670, AT2G24780, AT2G24830, AT2G24834, AT2G25130, AT2G25370,
AT2G25770, AT2G27160, AT2G27402, AT2G27590, AT2G27980, AT2G28140, AT2G28920, AT2G29150, AT2G29770, AT2G29810, AT2G29880, AT2G29995, AT2G30530, AT2G30540, AT2G30990, AT2G31210, AT2G31271, AT2G31700, AT2G31945, AT2G32050, AT2G32350, AT2G32470, AT2G32500, AT2G32710, AT2G32750,
AT2G32970, AT2G33000, AT2G33090, AT2G33170, AT2G33250, AT2G33260, AT2G33420, AT2G33550, AT2G33710, AT2G34123, AT2G34280, AT2G34355, AT2G34400, AT2G34580, AT2G34585, AT2G34810, AT2G35070, AT2G36632, AT2G36690, AT2G36970, AT2G37050, AT2G37400, AT2G37730, AT2G37880, AT2G37890,
AT2G37950, AT2G38365, AT2G38646, AT2G38740, AT2G38820, AT2G38920, AT2G39320, AT2G39490, AT2G39500, AT2G39610, AT2G39650, AT2G39851, AT2G40230, AT2G40270, AT2G40390, AT2G40460, AT2G40500, AT2G41120, AT2G41130, AT2G41710, AT2G41770, AT2G41780, AT2G41790, AT2G41920, AT2G41945,
AT2G42388, AT2G42390, AT2G42660, AT2G42690, AT2G42700, AT2G42885, AT2G43140, AT2G43180, AT2G43371, AT2G43535, AT2G43780, AT2G43930, AT2G44000, AT2G44130, AT2G44260, AT2G45126, AT2G45500, AT2G45600, AT2G45810, AT2G45910, AT2G46140, AT2G46220, AT2G46490, AT2G46550, AT2G46940,
AT3G01570, AT3G01572, AT3G01960, AT3G02250, AT3G02510, AT3G02620, AT3G02880, AT3G03070, AT3G03170, AT3G03320, AT3G03370, AT3G03456, AT3G03570, AT3G03620, AT3G03626, AT3G03773, AT3G03790, AT3G04210, AT3G04640, AT3G04650, AT3G04721, AT3G04760, AT3G04840, AT3G05060, AT3G05425,
AT3G05430, AT3G05500, AT3G05540, AT3G05936, AT3G06019, AT3G06830, AT3G07250, AT3G07260, AT3G07350, AT3G07710, AT3G07720, AT3G08520, AT3G08650, AT3G09570, AT3G10060, AT3G10195, AT3G10200, AT3G10210, AT3G10415, AT3G10815, AT3G10820, AT3G11230, AT3G11591, AT3G12180, AT3G12345,
AT3G12350, AT3G12502, AT3G13160, AT3G13223, AT3G13224, AT3G13600, AT3G13680, AT3G13700, AT3G13820, AT3G13845, AT3G13980, AT3G14172, AT3G14205, AT3G14280, AT3G14780, AT3G15250, AT3G15251, AT3G15630, AT3G15690, AT3G16200, AT3G16432, AT3G17120, AT3G17155, AT3G17340, AT3G17410,
AT3G18215, AT3G18720, AT3G18773, AT3G18840, AT3G19970, AT3G20978, AT3G20980, AT3G21000, AT3G21360, AT3G21620, AT3G21710, AT3G21790, AT3G21910, AT3G22142, AT3G22580, AT3G22850, AT3G22968, AT3G22970, AT3G23170, AT3G23245, AT3G23390, AT3G24000, AT3G24230, AT3G24420, AT3G24850,
AT3G25030, AT3G25233, AT3G25240, AT3G25720, AT3G25790, AT3G26110, AT3G26450, AT3G26612, AT3G26730, AT3G26960, AT3G27040, AT3G27150, AT3G27831, AT3G27860, AT3G28155, AT3G28243, AT3G28250, AT3G28715, AT3G28870, AT3G29375, AT3G30160, AT3G30730, AT3G30769, AT3G30841, AT3G42800,
AT3G43110, AT3G43480, AT3G43580, AT3G43623, AT3G43910, AT3G43990, AT3G44006, AT3G44240, AT3G44510, AT3G44755, AT3G44810, AT3G44820, AT3G44830, AT3G45180, AT3G45210, AT3G45245, AT3G45440, AT3G45673, AT3G45910, AT3G45950, AT3G45955, AT3G46070, AT3G46140, AT3G46990, AT3G47070,
AT3G47341, AT3G48060, AT3G48710, AT3G48840, AT3G48980, AT3G49080, AT3G49100, AT3G49307, AT3G49540, AT3G49550, AT3G49551, AT3G49610, AT3G49725, AT3G49740, AT3G49744, AT3G49796, AT3G49820, AT3G50020, AT3G50320, AT3G50373, AT3G50570, AT3G50620, AT3G50800, AT3G51120, AT3G51180,
AT3G51280, AT3G51930, AT3G52302, AT3G52530, AT3G52535, AT3G52870, AT3G52920, AT3G53010, AT3G53065, AT3G53310, AT3G53560, AT3G53580, AT3G53611, AT3G53840, AT3G54802, AT3G55485, AT3G55550, AT3G55710, AT3G55930, AT3G55940, AT3G55960, AT3G56130, AT3G56590, AT3G56930, AT3G57157,
AT3G58060, AT3G58220, AT3G58230, AT3G58430, AT3G58520, AT3G58900, AT3G59210, AT3G59300, AT3G59500, AT3G60260, AT3G60320, AT3G60910, AT3G61280, AT3G61340, AT3G61410, AT3G61763, AT3G61770, AT3G61790, AT3G61900, AT3G62010, AT3G62422, AT3G62640, AT3G62650, AT3G63220, AT3G63230,
AT4G00238, AT4G00270, AT4G00500, AT4G00520, AT4G00590, AT4G00990, AT4G02055, AT4G02180, AT4G02715, AT4G02840, AT4G03040, AT4G03115, AT4G03120, AT4G03260, AT4G03450, AT4G05310, AT4G07965, AT4G08360, AT4G08530, AT4G08869, AT4G08874, AT4G08875, AT4G08878, AT4G09190, AT4G09360,
AT4G09950, AT4G10130, AT4G10140, AT4G10200, AT4G10430, AT4G10500, AT4G11100, AT4G11750, AT4G11800, AT4G11990, AT4G12090, AT4G12220, AT4G12230, AT4G12370, AT4G12680, AT4G12917, AT4G13030, AT4G13230, AT4G13400, AT4G13580, AT4G13955, AT4G13970, AT4G14170, AT4G14260, AT4G14270,
AT4G14280, AT4G14368, AT4G14385, AT4G14390, AT4G14490, AT4G14500, AT4G15053, AT4G15670, AT4G15680, AT4G15690, AT4G15700, AT4G15740, AT4G15810, AT4G15820, AT4G16475, AT4G16540, AT4G16630, AT4G16695, AT4G17483, AT4G17612, AT4G17680, AT4G17720, AT4G17790, AT4G18180, AT4G18320,
AT4G18395, AT4G18440, AT4G18500, AT4G18520, AT4G18740, AT4G18950, AT4G19010, AT4G19110, AT4G19112, AT4G19160, AT4G19390, AT4G19500, AT4G19620, AT4G19800, AT4G19880, AT4G21215, AT4G21216, AT4G21630, AT4G21950, AT4G23000, AT4G23390, AT4G23530, AT4G23580, AT4G23620, AT4G23740,
AT4G23760, AT4G24170, AT4G24231, AT4G24590, AT4G25040, AT4G25150, AT4G25160, AT4G25610, AT4G25870, AT4G25940, AT4G26350, AT4G26540, AT4G26620, AT4G26670, AT4G27250, AT4G27640, AT4G27850, AT4G28030, AT4G28260, AT4G29100, AT4G29360, AT4G29370, AT4G29890, AT4G29950, AT4G29970,
AT4G30040, AT4G30240, AT4G30370, AT4G30490, AT4G30500, AT4G31240, AT4G31248, AT4G31520, AT4G31680, AT4G32060, AT4G32265, AT4G32270, AT4G32480, AT4G32700, AT4G33080, AT4G33100, AT4G33130, AT4G33140, AT4G33380, AT4G33550, AT4G33700, AT4G33770, AT4G33900, AT4G33945, AT4G34170,
AT4G34310, AT4G34360, AT4G34630, AT4G34920, AT4G34950, AT4G35295, AT4G35500, AT4G35710, AT4G35750, AT4G36032, AT4G36580, AT4G36750, AT4G36850, AT4G37100, AT4G37110, AT4G37220, AT4G37250, AT4G37608, AT4G38340, AT4G38980, AT4G39630, AT4G39986, AT5G01320, AT5G01732, AT5G02000,
AT5G02180, AT5G02760, AT5G02890, AT5G02960, AT5G02970, AT5G03030, AT5G03110, AT5G03545, AT5G03995, AT5G04120, AT5G05010, AT5G05330, AT5G05520, AT5G06030, AT5G06440, AT5G06670, AT5G06890, AT5G07360, AT5G08220, AT5G08250, AT5G08300, AT5G08391, AT5G08415, AT5G08450, AT5G08570,
AT5G09443, AT5G09445, AT5G09450, AT5G09570, AT5G09630, AT5G09890, AT5G10340, AT5G10460, AT5G10690, AT5G10710, AT5G10740, AT5G10745, AT5G11080, AT5G11250, AT5G11480, AT5G11490, AT5G11600, AT5G11880, AT5G11900, AT5G12100, AT5G13090, AT5G13240, AT5G13720, AT5G13770, AT5G14050,
AT5G14330, AT5G14560, AT5G14730, AT5G14850, AT5G15175, AT5G15180, AT5G15300, AT5G15420, AT5G15430, AT5G16330, AT5G16450, AT5G16860, AT5G17340, AT5G17360, AT5G17470, AT5G18630, AT5G18750, AT5G18910, AT5G18920, AT5G19095, AT5G19120, AT5G19230, AT5G19420, AT5G19430, AT5G19640,
AT5G19840, AT5G20260, AT5G20390, AT5G20400, AT5G20447, AT5G20670, AT5G20790, AT5G20885, AT5G21080, AT5G21090, AT5G22210, AT5G22600, AT5G22610, AT5G23170, AT5G23370, AT5G23640, AT5G23650, AT5G24180, AT5G24350, AT5G24460, AT5G24890, AT5G25000, AT5G25410, AT5G25640, AT5G25750,
AT5G25930, AT5G26290, AT5G26610, AT5G26617, AT5G26800, AT5G26990, AT5G28000, AT5G28300, AT5G28500, AT5G32450, AT5G35110, AT5G35430, AT5G35631, AT5G35640, AT5G35698, AT5G36190, AT5G36228, AT5G37410, AT5G37420, AT5G37430, AT5G37667, AT5G37670, AT5G37790, AT5G37840, AT5G37890,
AT5G37930, AT5G37960, AT5G38180, AT5G38396, AT5G38580, AT5G39030, AT5G39730, AT5G39840, AT5G40270, AT5G40320, AT5G40690, AT5G41590, AT5G41614, AT5G42053, AT5G42570, AT5G42610, AT5G42840, AT5G43150, AT5G43520, AT5G43830, AT5G43950, AT5G44470, AT5G44562, AT5G44690, AT5G44973,
AT5G45020, AT5G45630, AT5G45640, AT5G46040, AT5G46680, AT5G46770, AT5G46870, AT5G46871, AT5G47170, AT5G47210, AT5G47380, AT5G47430, AT5G47435, AT5G47490, AT5G47740, AT5G47928, AT5G48050, AT5G48270, AT5G48440, AT5G48550, AT5G48760, AT5G48775, AT5G48800, AT5G49525, AT5G49530,
AT5G49600, AT5G50270, AT5G50310, AT5G50990, AT5G51580, AT5G51730, AT5G51780, AT5G52550, AT5G52552, AT5G52580, AT5G52690, AT5G53045, AT5G53048, AT5G54340, AT5G54700, AT5G54890, AT5G55520, AT5G55570, AT5G55580, AT5G55690, AT5G55800, AT5G55880, AT5G56190, AT5G56325, AT5G56368,
AT5G56570, AT5G56730, AT5G56790, AT5G57610, AT5G58880, AT5G58950, AT5G59270, AT5G60080, AT5G60270, AT5G60350, AT5G60590, AT5G60680, AT5G60700, AT5G61310, AT5G61390, AT5G61400, AT5G61510, AT5G61620, AT5G61970, AT5G62110, AT5G62560, AT5G62730, AT5G62970, AT5G63120, AT5G63130,
AT5G63190, AT5G63680, AT5G63690, AT5G64670, AT5G64710, AT5G64735, AT5G64820, AT5G64880, AT5G65480, AT5G66530, AT5G66535, AT5G66817, AT5G67630, ATCHX7, ATCS, ATG3, ATG8B, ATJ6, ATM1, ATMAP65-6, ATMPK8, ATMRK1, ATMYC1, ATPMEPCRC, ATSK12,
ATSPS4F, ATSYTF, AVP1, B ALPHA, B120, BAM1, BBX12, BCAT-2, BCAT7, BETA-OHASE 2, BETA-TIP, BFT, BIP2, BLH4, BMY3, BRCC36B, BT5, BTI1, BTI3, BZIP34, bZIP5, BZIP53, BZO2H1, c-NAD-MDH1, CAD1,
CAT3, CAT6, CBL1, CCA1, CCT1, CDKB2;2, CDT1B, CEN2, CHAT, CHL, CHL-CPN10, CHR17, CIPK12, CIPK15, CIPK9, CJD1, CKL6, CKX2, CLPB3, CM3, CMT2, CNGC18, COBL11, COL3, CPK21,
CPK26, CPK27, CRF1, CRF8, CRK25, CRTISO, CSDP1, CXE13, CXIP4, CYC1BAT, CYCP3;2, CYCP4;2, CYCT1;4, CYP51G1, CYP708A3, CYP714A1, CYP71B25, CYP71B35, CYP71B4, CYP72A9, CYP735A2, CYP79F2, CYP86B1, CYP91A2, CYS1,
D6PKL2, DAR3, DEG15, DEG7, DGAT2, DGD1, DGD2, DGK3, DHS, DIC3, DiT1, DL1B, DMC1, DNF, DPL1, DRD1, DREB2B, DSS1(V), DTX1, DUR3, ECS1, ECT1, EDA30, EDA9, EEL,
EGY1, EIF4B1, EIF4B2, ELC, ELO1, EMB2217, EMB2799, EMB2804, EMB3131, EML1, ENOC, ENODL22, ENODL4, ENT7, ERCC1, ERF1, ERF15, ESR1, EXPA2, FAAH, FAC19, FAD6, FAP2, FBA2, FBA5,
FBA8, FBP7, FC2, FHL, FLA20, FLD, FMO GS-OX5, FRD3, FRI, FRO2, FRS12, FRS7, FSD3, FTSH12, FUM1, FUS9, G3Pp3, G6PD2, GAMMA-H2AX, GAPC1, GAPC2, GASA2, GAT1_2.1, GATA10, GATA20,
GATA3, GDH2, GDH3, GDPD2, GDPD3, GDPD4, GDPD5, GDPD6, GDU2, GDU6, GER1, GG1, GGH2, GGT1, GH3.3, GH9A3, GID1A, GIL1, GLIP6, GLP9, GLR2, GLU2, GLX2-5, GolS3, GPT2,
GRF6, GSR 1, GSTF10, GSTF3, GSTF4, GSTL1, GUN5, HA6, HA7, HAG1, HAK5, HAT22, HB-7, HB22, HB40, HBP5, HCHIB, HDG1, HDR, HEMA1, HEMC, HHP4, HIPP22, HIR2, HMA2,
HOL2, HRS1, HS1, HSFA1E, HTA7, HTA8, HVA22D, HVA22F, IBR10, IDH2, IKU1, ILL1, IMD1, IMPA-2, iPGAM1, IPS1, IWS1, J8, JAG, JAX1, JMJD5, KCS11, KCS12, KEA2, KT5,
KUP3, LACS9, LAS, LATE, LBD14, LBD35, LBD8, LCAT3, LCR17, LCR55, LCR59, LCR68, LDOX, LecRK-I.9, LEJ1, LGT5, LGT8, LHCA1, LHCA4, LIF2, LIP1, LIS, LOH1, LOS1, LOS2,
LOX4, LTI78, LUL2, LURE1.1, LYM3, LZF1, MAC5B, MAP18, MAPKKK14, MAPKKK19, MAPKKK21, MBD02, MBD10, MC2, MCC1, MEE13, MEE23, MEE51, MEF19, MENG, MES16, MET1, Mfl1, MGD1, MGD2,
MGDC, MGT2, MIOX5, MIR157a, MIR162a, MIR164a, MIR168b, MIR169m, MIR169n, MIR173, MIR2111a, MIR2111b, MIR319a, MIR395a, MIR395b, MIR399a, MIR399b, MIR399c, MIR399d, MIR399e, MIR399f, MIR472, MIR778, MIR826a, MIR827,
ML5, MLO3, MLO9, MOS11, MRL7, MS2, MSS3, MT1B, MTM2, MYB119, MYB12, MYB22, MYB23, MYB31, MYB41, MYB83, MYR2, NAC004, NAC023, NAC024, NAC13, NADK1, NAGS2, NAKR2, NAP,
NAP57, NAS3, NDPK1, NEK2, NET1B, NET3C, NF-YA4, NF-YA5, NF-YA6, NF-YA7, NF-YB12, NFD4, NFU1, NFXL1, NGA3, NHL8, NHX4, NIP1;2, NIT4, NOP10, NP2, NPC4, NRAMP2, NRAMP5, NRPB9A,
NRT1.8, NRT2.4, NRT2.6, NSP3, NTT1, NUDT8, NUDX23, NUP1, OFP5, OPT1, OPT2, ORC4, OTP81, OTP82, OXP1, PAB6, PAE2, PAF1, PAH1, PAH2, PAP10, PAP11, PAP12, PAP14, PAP16,
PAP17, PAP19, PAP23, PAP24, PAP25, PAP28, PAP5, PAP6, PARG2, PAT2, PBP1, pBRP2, PC-MYB1, PCN, PCNA2, PDAT, PDE345, PEN1, PEPC1, PEX11C, PFA-DSP4, PFD1, PFK5, PFK7, PFN2,
PGDH, PGIP2, PGK, PGM, PGM2, PGM3, PGR5-LIKE A, PGSIP3, PHF1, PHO2, Phox1, PHP, PHS1, PHT1;1, PHT1;2, PHT1;3, PHT1;4, PHT1;5, PHT1;6, PHT1;7, PHT1;9, PHT2;1, PHT3;1, PHT4;3, PIN1AT,
PIP1;5, PIP2;4, PIP2E, PIRL6, PK1, PLA2-BETA, PLAT3, PLC2, PLDALPHA2, PLDALPHA3, PLDP2, PLIM2a, PLL3, PLL5, PME1, PME3, PMEI5, PMI1, PNP-A, PP2A-2, PP2C5, PP2C74, PP7, PPa2, PPa3,
PPa4, PPa6, PPC2, PPC3, PPCK1, PPCK2, PR4, PRA1.A1, PRA1.B4, PRA1.F4, PRK, PRL, PRPL11, PRXCB, PRXQ, PS2, PSBP-2, PTAC17, PTAC3, PTAC6, PTR6, PUB23, PUB39, PUB4, PUM22,
PUP14, PUP4, PUT4, PYM, QUA3, QUL1, RAB11c, RAB28, RAB7A, RABC2b, RABG3c, RALFL2, RALFL31, RALFL5, RAP2.2, RBL10, RBP45B, RDH2, REV, RFI2, RHD1, RHD4, RHF2A, RHL41, RHM3,
RIN4, RIPK, RLF, RLK, RLK4, RLP16, RLP3, RLP50, RNS1, RNS2, RPF2, RPL3P, RPS6, RR22, RSL2, RSW10, RTFL12, RTM1, RTNLB13, S6K2, SAG12, SAG18, SAG24, SAL2, SAR1,
SAT32, SAUL1, SBE2.1, SBH1, SC35, SCL14, SCL33, SCL8, SCPL19, scpl35, SCPL43, SCPL49, scpl50, SCRL20, SCRL23, SCRL3, SCRL4, SCRL5, SDG21, SDG40, SDN2, SDR4, SEP4, SGR2, SHA1,
SHT, SIGE, SIR, SIRANBP, SIS3, SIZ1, SKIP, SKIP4, SKS1, SLD1, SMP2, SMT1, SNC4, SNF7.1, SNRK2.3, SOB5, SP1L4, SPD1, SPP, SPP1, SPS1F, SPS2, SPX1, SPX2, SPX3,
SPX4, SQD1, SQD2, SQS1, SR1, SRC2, SRF3, SRG3, SRS2, SS3, SSP5, SUC2, SUFE2, SUV2, SUVH1, SWA1, SYP23, SYP41, SYTC, TAF7, TAO1, TAS1A, TBL18, TBL35, TBL42,
TBP1, TCP9, TDP1, TDT, TGA3, THA2, THO1, THO2, TIM23-1, TIM23-2, TOC33, TOC34, TPI, TPP, TPR15, TPS8, TPX2, TRFL1, TRFL6, TRIP-1, TRM17, TRM23, TRM24, TRM34, TROL,
TRP1, TT7, TTL, TUB2, TUB7, U2AF35B, U6-1, UBP8, UBQ13, UBQ7, UCH3, UCNL, UGP3, UGT72E2, UGT76C1, UGT76D1, UGT84A2, UGT84A3, UK/UPRT1, UKL2, UMAMIT19, UMAMIT26, UMAMIT33, UMAMIT38, UNE14,
UPS5, URH2, USP, UTR6, VAB1, VAM3, VAMP723, VIK, VIM5, VLN2, VPS20.1, VPS26B, VPS28-1, VSP2, VTC4, WIH1, WRKY31, WRKY53, WRKY54, WRKY7, XID, XRI1, XRN3, XTH14, XTH19,
XTH28, XYL4, YSL2, YSL7, YSL8, YUC2, ZAT7, ZIM, ZIP5, ZKT

Family: G2like
Product: myb-like HTH transcriptional regulator family protein
GEO sample: GSM1925294
